# Motor Cortex-cluster-PVALB+ ISG20+ Layer 3-5 GABAergic Neuron

Organism: Homo sapiens
Source: Enrichr library Azimuth 2023
Set type: marker genes of a cell type
Resource: https://azimuth.hubmapconsortium.org/

Genes (9):
POSTN EPHA4 SULF1 RNF144B GRM8 ISG20 RBMS3 LCNL1 PHACTR2
